Organism: Homo sapiens
Source: ChEA3 tissue library, other lower GI
Content: genes co-expressed with the factor in samples of this tissue

Co-expressed genes (300):
ZNF440, SCAI, SREK1, SCAF11, RP11-255H23.2, GTPBP10, ODF2L, ZNF708, HOOK3, SNRNP48, N4BP2L2, NEMF, S100PBP, THOC2, EIF4E, CTD-2245F17.3, ZNF431, ICA1L, CARF, ARID4B, RBM39, AC026348.1, TLCD5, ZNF680, TMEM232,
ZNF268, RP11-313J2.1, CRYZL1, CCDC39, ZNF626, TAF1B, MRE11, CCP110, ZNF568, TYW5, REST, ZNF100, NAA16, ZFYVE16, ZNF37BP, NSD3, GPR137C, SENP7, ZNF443, HERC4, PHIP, FSD1L, PIGA, ZKSCAN1, ZNF486,
MRPL42, PRKAA2, ZMYM5, PRPF40A, SMC5, RP11-213G2.3, CHORDC1, SEPTIN14, RP11-366M4.11, CEP83, ZNF615, PAPOLG, CCDC138, CEP43, VNN3P, ZNF799, ZNF432, MDM4, ZNF493, ZMYM6, ZNF737, HAUS3, ZNF253, EFCAB7, TAS2R20,
CRLF3, FBXO22, SLFN12, ZNF107, PLEKHA1, KTN1, U2SURP, OTUD6B, ZNF682, APPBP2, SANBR, NKTR, PNISR, CEP70, ZNF397, MTBP, TRNT1, CACUL1, SENP6, TRIM13, ASB14, CCDC66, ZNF43, SFPQ, ZNF197,
CLHC1, FZD3, RP11-632K20.7, POLE2, RP3-382I10.7, EFCAB13, GPR85, RUFY3, IFT80, TMEM167B, IRAK4, KLHL7, USP8, GCFC2, IFT81, STAM2, AGO3, PAWR, SUV39H2, CERT1, ASB4, EMC2, IFT74, SINHCAF, ATXN3,
ZMAT1, SMIM14, ZFP37, AACSP1, ANGEL2, CEP44, NUP62CL, ARID4A, RFTN2, MIGA1, TMC2, ZFP30, ZNF326, TVP23B, ZNF572, NRG4, EBLN2, DYNC2LI1, THOC1, DNM1L, LRRC34, GPR135, RUFY2, ALG10B, ZNF546,
SLC33A1, ORC2, SHTN1, ZFAND4, E2F5, ZNF419, BCLAF1, DNTTIP2, GPR180, GTF2H3, ZNF566, CLK4, GMFB, GPBP1, KRR1, DHX36, ZNF595, AC007000.10, PAN3, CEP135, AGGF1P2, GEN1, ZBTB10, MAK, PHF6,
AC074141.3, SRSF11, NEK4, CATSPERE, CNTN3, ZNF117, CCT6A3P, GTF2H2, RP11-64D22.1, SMC6, DCAF17, SPDYA, TCEANC, ST8SIA5, BLZF1, RBM41, GPALPP1, ZNF14, TRIM33, ZNF841, ZDHHC17, UBN2, KLHL28, ICE2, CENATAC,
ZNF285, TAS2R14, PURA, KANSL1L, KRR1P1, ATRX, SPPL2A, ERI2, KATNBL1, DGKH, ZNF195, ZNF559, RBBP8, PTBP2, CEP85L, SCLT1, RFX3, RASA2, CNOT7, KCNV1, ZNF667, DDX6, ALG6, TRMT9B, XIAP,
ZBED8, AC008914.1, SLC22A16, BMPR1B, TSGA10, CCNT2, TMEM67, UFM1, ZNF37A, ZNF85, AKAP19, MINDY2, EHF, RNF180, ZNF248, SLC68A2P, OMA1, CYP27C1, POLI, BNIP3P17, THAP12, INTS2, ZNF675, UBE2W, FAM76B,
LCA5, SYT14, CTD-2561J22.2, ALG13, ZNG1A, ZNF420, PDE6C, ZNF709, AL354822.1, CECR2, FGFR1OP2, GYPE, ATAD5, ZNF597, RAB2B, GTF2H2C_2, ZNF93, RBMXL1, SRSF12, DDHD2, FRA10AC1, ZNF83, FNBP1L, ALG11, CEP97,
METTL14, ZNF763, HNRNPDL, RNF115, KIAA0586, CTDSPL2, PCDHB13, RP11-526D8.11, MYEF2, PRIMPOL, RP11-474D14.2, YIPF6, FNBP4, MSS51, RBM25, ACVR2B, RGS22, SLX4IP, MIER1, MTX3, ZNF529, SS18L1, ZNF254, ZNF257, RP11-192M23.1

Transcription factor: ZNF439 (zinc finger protein 439)
